Phenotype: absent submandibular gland
Species: Mus musculus
Database: Mouse Genome Informatics, Mammalian Phenotype annotations of single-gene genotypes
Description: absence of either of the large major salivary glands situated beneath the mandible
Identifier: MP:0009524
Synonyms: absent maxillary gland
Parent terms: is a abnormal submandibular gland morphology

Genes whose perturbation gives this phenotype (7):
- Pitx1 (paired-like homeodomain transcription factor 1): Pitx1<tm1Rsd>/Pitx1<tm1Rsd> PMID:10049363
- Ednra (endothelin receptor type A): Ednra<tm1Ywa>/Ednra<tm1Ywa> PMID:9449664
- Fgfr2 (fibroblast growth factor receptor 2): Fgfr2<tm1.1Dsn>/Fgfr2<tm1.1Dsn> PMID:15972105; Fgfr2<tm2.1Lni>/Fgfr2<tm2.1Lni> PMID:12135917; Fgfr2<m1Sgg>/Fgfr2<m1Sgg> PMID:20503384
- Fgf10 (fibroblast growth factor 10): Fgf10<tm1Ska>/Fgf10<tm1Ska> PMID:11062007
- Satb2 (special AT-rich sequence binding protein 2): Satb2<tm1(cre)Vit>/Satb2<tm1(cre)Vit> PMID:16960803
- Edn1 (endothelin 1): Edn1<tm1Utj>/Edn1<tm1Utj> PMID:8152482
- Twsg1 (twisted gastrulation BMP signaling modulator 1): Twsg1<tm1.1Mboc>/Twsg1<tm1.1Mboc> PMID:16289463
